Organism: Homo sapiens
Source: DisGeNET, all sources
Class: Neoplastic Process

Score 0.3 or more (35):
FGFR3, TP53, CTNNB1, MTOR, HRAS, VEGFA, BIRC5, EGFR, KRAS, MYC, STAT3, TERT, WNT2, CCND1, CASP8, CYLD, ERCC1, HLA-DPB1, HLA-DPB2, HES1, JAK2, MTHFR, NOTCH1, NOTCH2, POU4F1,
RARB, WNT5A, YY1, APOBEC3B, PIAS3, CLPTM1L, MIR501, HOTAIR, MIR543, ZNF667-AS1

Score 0.1 to 0.3 (12):
PIK3CA, PTEN, CREBBP, EP300, ERBB2, ERBB3, GNAS, SMAD4, NFE2L2, MAPK1, U2AF1, FBXW7

Score below 0.1, mostly text-mined (93):
CDKN1B, MMP2, CDKN2A, PTGS2, STK11, TNF, TLR9, APEX1, BCL2, BMP7, CDC42, CDH1, CDKN1A, CSF1, DLG1, DSPP, E2F1, EGF, EPAS1, ETS1, FANCF, GH1, GHR, TNC, ID1,
IFI27, IL6, IL17A, CXCL10, LDHA, LGALS1, LUM, SMAD2, KMT2A, MMP7, MMP9, PRKN, PAX1, PCNA, SERPINF1, MAPK3, PSMD9, RAF1, RNASE3, RPE65, S100A9, SRSF2, SKP2, SOX1, SOX9,
TGFB1, TOP2A, TP73, TYMS, UCHL1, UCHL3, UVRAG, XRCC1, ARID1A, TP63, B4GALT2, SPAG9, MMP20, TSPAN1, CDK2AP2, ZNRD2, DCTN6, SUB1, CKAP4, RPP14, SMUG1, LAMP3, LAMTOR2, PRSS50, CD274,
TMED7, NDUFA13, TLR7, UCHL5, RHCG, SF3B6, SLC12A9, PCDH10, ZNF350, TXNDC5, ARHGAP24, ZNF582, TICAM2, MIR214, TDRG1, TMED7-TICAM2, H3P8, H3P23

Disease: Uterine Cervical Neoplasm
UMLS: C0007873
